Organism: Homo sapiens
Source: miEAA, miRPathDB GO Biological process mature

microRNAs (210):
hsa-miR-6083 hsa-miR-625-3p hsa-miR-503-5p hsa-miR-126-3p hsa-miR-144-5p hsa-miR-218-5p hsa-miR-4763-3p hsa-miR-125b-5p hsa-miR-10a-3p hsa-let-7f-1-3p hsa-miR-221-3p hsa-miR-15a-5p hsa-miR-190a-3p hsa-miR-34c-5p hsa-miR-17-5p hsa-miR-497-5p hsa-miR-124-3p hsa-miR-155-3p hsa-miR-762 hsa-miR-4467 hsa-miR-30b-5p hsa-miR-25-3p hsa-let-7b-5p hsa-miR-153-3p hsa-miR-148b-3p
hsa-miR-1-5p hsa-miR-548az-5p hsa-miR-8485 hsa-miR-100-5p hsa-miR-155-5p hsa-miR-146b-5p hsa-miR-6838-5p hsa-miR-6733-5p hsa-miR-484 hsa-miR-106a-5p hsa-miR-223-3p hsa-miR-3150a-3p hsa-miR-141-3p hsa-miR-6512-5p hsa-miR-200b-5p hsa-miR-9-3p hsa-miR-30a-5p hsa-miR-200a-3p hsa-miR-543 hsa-miR-181c-5p hsa-miR-95-5p hsa-miR-140-5p hsa-miR-1185-2-3p hsa-miR-9-5p hsa-miR-326
hsa-let-7a-5p hsa-miR-144-3p hsa-miR-378c hsa-let-7a-2-3p hsa-miR-34a-3p hsa-miR-146a-5p hsa-miR-17-3p hsa-miR-92a-3p hsa-miR-200c-3p hsa-miR-302b-5p hsa-miR-2277-5p hsa-miR-128-1-5p hsa-miR-6777-5p hsa-miR-130b-3p hsa-miR-27a-3p hsa-miR-424-5p hsa-miR-6789-5p hsa-miR-422a hsa-miR-449a hsa-miR-486-3p hsa-let-7b-3p hsa-miR-4761-3p hsa-miR-495-3p hsa-miR-548n hsa-miR-98-5p
hsa-miR-93-5p hsa-miR-133a-3p hsa-miR-24-3p hsa-miR-342-3p hsa-miR-34b-5p hsa-miR-429 hsa-miR-20a-5p hsa-miR-451a hsa-miR-624-3p hsa-miR-19b-3p hsa-let-7g-3p hsa-miR-184 hsa-miR-101-3p hsa-miR-222-3p hsa-miR-4472 hsa-miR-452-5p hsa-miR-199a-3p hsa-miR-205-5p hsa-miR-6826-5p hsa-miR-30d-5p hsa-miR-519a-3p hsa-miR-135b-5p hsa-miR-494-3p hsa-miR-199a-5p hsa-miR-106b-5p
hsa-miR-4447 hsa-miR-103a-3p hsa-miR-30a-3p hsa-miR-34a-5p hsa-miR-149-5p hsa-miR-16-5p hsa-miR-320c hsa-miR-212-3p hsa-miR-145-5p hsa-miR-6763-5p hsa-miR-3175 hsa-miR-365a-3p hsa-miR-6766-5p hsa-miR-4720-3p hsa-miR-378b hsa-miR-29b-3p hsa-miR-125a-5p hsa-miR-340-5p hsa-miR-152-3p hsa-miR-4741 hsa-miR-26a-5p hsa-miR-5011-5p hsa-miR-182-5p hsa-miR-3177-3p hsa-miR-331-3p
hsa-miR-491-5p hsa-miR-524-5p hsa-miR-148a-3p hsa-miR-410-3p hsa-miR-195-5p hsa-miR-518c-3p hsa-miR-324-5p hsa-miR-143-3p hsa-miR-181b-5p hsa-miR-296-5p hsa-miR-92a-1-5p hsa-miR-1207-5p hsa-miR-33b-5p hsa-miR-4756-5p hsa-miR-548t-5p hsa-miR-186-5p hsa-miR-21-5p hsa-miR-6739-5p hsa-miR-133b hsa-miR-138-5p hsa-miR-15b-5p hsa-miR-744-5p hsa-miR-181a-5p hsa-miR-20b-5p hsa-miR-185-5p
hsa-miR-6820-5p hsa-miR-128-3p hsa-miR-29a-3p hsa-miR-18a-5p hsa-miR-505-3p hsa-let-7f-2-3p hsa-miR-3153 hsa-miR-6885-5p hsa-miR-196b-5p hsa-miR-548at-5p hsa-miR-1277-5p hsa-miR-519c-3p hsa-miR-98-3p hsa-miR-615-3p hsa-miR-139-5p hsa-miR-6835-3p hsa-miR-378a-3p hsa-miR-130a-3p hsa-miR-22-3p hsa-miR-200b-3p hsa-miR-1252-3p hsa-miR-19a-3p hsa-let-7a-3p hsa-miR-302d-5p hsa-miR-214-3p
hsa-miR-607 hsa-miR-1185-1-3p hsa-miR-574-3p hsa-miR-198 hsa-let-7c-3p hsa-miR-31-5p hsa-miR-625-5p hsa-miR-30c-5p hsa-miR-892b hsa-miR-423-5p hsa-miR-5688 hsa-miR-1296-5p hsa-miR-200a-5p hsa-miR-206 hsa-miR-29c-3p hsa-miR-4256 hsa-miR-107 hsa-miR-548l hsa-miR-10b-5p hsa-miR-92a-2-5p hsa-miR-3680-3p hsa-miR-3144-5p hsa-miR-6756-5p hsa-miR-203a-3p hsa-miR-300
hsa-miR-381-3p hsa-let-7c-5p hsa-miR-4675 hsa-miR-1179 hsa-miR-302a-5p hsa-miR-675-5p hsa-miR-33a-5p hsa-miR-204-5p hsa-miR-27b-3p hsa-miR-135a-5p

microRNA set: positive regulation of gene expression
